# BEGACESTAT

Organism: Homo sapiens
Source: DGIdb

Targets (7):
- PSEN1 (presenilin 1): inhibitor; ChEMBL, GuideToPharmacology
- APH1B (aph-1B gamma-secretase subunit): inhibitor; ChEMBL
- APH1A (aph-1A gamma-secretase subunit): inhibitor; ChEMBL
- NCSTN (nicastrin): inhibitor; ChEMBL
- PSEN2 (presenilin 2): inhibitor; ChEMBL
- PSENEN (presenilin enhancer, gamma-secretase subunit): inhibitor; ChEMBL
- GLUL (glutamate-ammonia ligase): TTD
